prdm16
Homo sapiens, Harmonizome dataset GeneRIF Biological Term Annotations

PR domain containing 16. The reciprocal translocation t(1;3)(p36;q21) occurs in a subset of myelodysplastic syndrome (MDS) and acute myeloid leukemia (AML). This gene is located near the 1p36.3 breakpoint and has been shown to be specifically expressed in the t(1:3)(p36,q21)-positive MDS/AML. The protein encoded by this gene is a zinc finger transcription factor and contains an N-terminal PR domain. The translocation results in the overexpression of a truncated version of this protein that lacks the PR domain, which may play an important role in the pathogenesis of MDS and AML. Alternatively spliced transcript variants encoding distinct isoforms have been reported. [provided by RefSeq, Jul 2008] (NCBI Entrez Gene Database, 63976)

Set type: biological term
Association: gene-biological term associations from literature-supported statements describing functions of genes
Measurement: association by literature curation

Genes (8):
- LRP1 (LDL receptor related protein 1)
- PRDM5 (PR/SET domain 5)
- PPARGC1A (PPARG coactivator 1 alpha)
- MECOM (MDS1 and EVI1 complex locus)
- RUNX1 (RUNX family transcription factor 1)
- PRDM16 (PR/SET domain 16)
- PRDM2 (PR/SET domain 2)
- TRPM8 (transient receptor potential cation channel subfamily M member 8)
